MP:0008873 increased physiological sensitivity to xenobiotic
Mus musculus, Enrichr library MGI Mammalian Phenotype 2017

Set type: genes associated with a phenotype

Genes (89):
- Nacc1 (nucleus accumbens associated 1, BEN and BTB (POZ) domain containing)
- Cnr1 (cannabinoid receptor 1)
- Tyrobp (TYRO protein tyrosine kinase binding protein)
- Cpb2 (carboxypeptidase B2)
- Gclm (glutamate-cysteine ligase, modifier subunit)
- Fanca (Fanconi anemia, complementation group A)
- Myd88 (myeloid differentiation primary response gene 88)
- Sdc4 (syndecan 4)
- Slc6a2 (solute carrier family 6 (neurotransmitter transporter, noradrenalin), member 2)
- Prkdc (protein kinase, DNA activated, catalytic polypeptide)
- Sod2 (superoxide dismutase 2, mitochondrial)
- Dnah11 (dynein, axonemal, heavy chain 11)
- Ache (acetylcholinesterase)
- Nr1i2 (nuclear receptor subfamily 1, group I, member 2)
- Ercc1 (excision repair cross-complementing rodent repair deficiency, complementation group 1)
- Slc47a1 (solute carrier family 47, member 1)
- Fst (follistatin)
- Abcc1 (ATP-binding cassette, sub-family C member 1)
- Gpr26 (G protein-coupled receptor 26)
- Atf6 (activating transcription factor 6)
- Htr2c (5-hydroxytryptamine (serotonin) receptor 2C)
- Abcb6 (ATP-binding cassette, sub-family B member 6)
- Apod (apolipoprotein D)
- Lynx1 (Ly6/neurotoxin 1)
- Bche (butyrylcholinesterase)
- Mpo (myeloperoxidase)
- Ptger1 (prostaglandin E receptor 1 (subtype EP1))
- Ces1g (carboxylesterase 1G)
- Agxt (alanine-glyoxylate aminotransferase)
- Cth (cystathionine gamma lyase)
- Tgm2 (transglutaminase 2, C polypeptide)
- Nr1i3 (nuclear receptor subfamily 1, group I, member 3)
- Frzb (frizzled-related protein)
- Cyp1a1 (cytochrome P450, family 1, subfamily a, polypeptide 1)
- Pon1 (paraoxonase 1)
- Snca (synuclein, alpha)
- Abcb1b (ATP-binding cassette, sub-family B member 1B)
- Folr1 (folate receptor alpha)
- Pomc (pro-opiomelanocortin-alpha)
- Grhpr (glyoxylate reductase/hydroxypyruvate reductase)
- Gsta3 (glutathione S-transferase, alpha 3)
- Kit (Kit proto-oncogene receptor tyrosine kinase)
- Ahr (aryl-hydrocarbon receptor)
- Abcg2 (ATP binding cassette subfamily G member 2 (Junior blood group))
- Mir22 (microRNA 22)
- Agtr2 (angiotensin II receptor, type 2)
- Cradd (CASP2 and RIPK1 domain containing adaptor with death domain)
- Tdp2 (tyrosyl-DNA phosphodiesterase 2)
- Gria4 (glutamate receptor, ionotropic, AMPA4 (alpha 4))
- Trp73 (transformation related protein 73)
- Glp2r (glucagon-like peptide 2 receptor)
- Ccr5 (C-C motif chemokine receptor 5)
- Fancd2 (Fanconi anemia, complementation group D2)
- Smarcal1 (SNF2 related chromatin remodeling ATPase like 1)
- Mpg (N-methylpurine-DNA glycosylase)
- Pdc (phosducin)
- Blmh (bleomycin hydrolase)
- Als2 (alsin Rho guanine nucleotide exchange factor)
- Adh5 (alcohol dehydrogenase 5 (class III), chi polypeptide)
- Cygb (cytoglobin)
- Mgmt (O-6-methylguanine-DNA methyltransferase)
- Drd2 (dopamine receptor D2)
- Nfe2l2 (nuclear factor, erythroid derived 2, like 2)
- Cpa3 (carboxypeptidase A3, mast cell)
- Spp1 (secreted phosphoprotein 1)
- Tmbim6 (transmembrane BAX inhibitor motif containing 6)
- Gnai2 (G protein subunit alpha i2)
- Eif2ak3 (eukaryotic translation initiation factor 2 alpha kinase 3)
- Slc19a1 (solute carrier family 19 (folate transporter), member 1)
- Myh6 (myosin, heavy polypeptide 6, cardiac muscle, alpha)
- Abcc2 (ATP-binding cassette, sub-family C member 2)
- Myh11 (myosin, heavy polypeptide 11, smooth muscle)
- Slc26a1 (solute carrier family 26 (sulfate transporter), member 1)
- Col5a3 (collagen, type V, alpha 3)
- Cebpb (CCAAT/enhancer binding protein beta)
- Ryr2 (ryanodine receptor 2, cardiac)
- Ccr2 (C-C motif chemokine receptor 2)
- Ptpn22 (protein tyrosine phosphatase, non-receptor type 22 (lymphoid))
- Ivns1abp (influenza virus NS1A binding protein)
- Taar1 (trace amine-associated receptor 1)
- Rhoj (ras homolog family member J)
- Il6st (interleukin 6 signal transducer)
- Abcc10 (ATP-binding cassette, sub-family C member 10)
- Ereg (epiregulin)
- Map3k8 (mitogen-activated protein kinase kinase kinase 8)
- Ptk2 (PTK2 protein tyrosine kinase 2)
- Mir451a (microRNA 451a)
- Gast (gastrin)
- Amfr (autocrine motility factor receptor)
